Disease: Hyaline Membrane Disease
Species: Rattus norvegicus
Database: Rat Genome Database disease ontology annotations
Description: A respiratory distress syndrome in newborn infants, usually premature infants with insufficient PULMONARY SURFACTANTS. The disease is characterized by the formation of a HYALINE-like membrane lining the terminal respiratory airspaces (PULMONARY ALVEOLI) and subsequent collapse of the lung (PULMONARY ATELECTASIS).
Identifier: DOID:9000613
Synonyms: Hyaline Membrane Diseases; RDS of prematurity; RESPIRATORY DISTRESS ASSOCIATED WITH PREMATURITY; respiratory distress syndrome in premature infants
Parent terms: is a newborn respiratory distress syndrome
Child terms with annotated genes: Kniest dysplasia (1); Kniest Like Dysplasia Lethal (1)
Evidence codes: ISO sequence orthology

Genes annotated directly (3):
- Serpine1 (serpin family E member 1): ISO PMID:8981909
- Sftpa1 (surfactant protein A1): ISO from ClinVar PMID:24033266
- Sftpc (surfactant protein C): ISO PMID:9655740

Further genes annotated to more specific terms (2):
Col2a1, Hspg2
